Organism: Homo sapiens
Source: miEAA, NPInter mature

microRNAs (7):
hsa-miR-331-3p hsa-miR-3184-5p hsa-miR-765 hsa-miR-22-3p hsa-miR-423-3p hsa-miR-193b-3p hsa-miR-320b

microRNA set: BCL9L
